microRNA set: RFXAP
Species: Homo sapiens
Database: miEAA, NPInter mature

microRNAs (15):
- hsa-miR-106a-3p
- hsa-miR-106b-3p
- hsa-miR-20b-3p
- hsa-miR-378a-5p
- hsa-miR-378b
- hsa-miR-378c
- hsa-miR-378d
- hsa-miR-378e
- hsa-miR-378f
- hsa-miR-378h
- hsa-miR-378i
- hsa-miR-422a
- hsa-miR-519d-3p
- hsa-miR-526b-3p
- hsa-miR-93-3p
